Organism: Homo sapiens
Source: ChEA3 tissue library, cervix
Content: genes co-expressed with the factor in samples of this tissue

Co-expressed genes (300):
SLC29A2, TSEN54, ACADVL, AGER, CLK2, ULK3, NAT9, VAMP1, HSF4, FBF1, TRIM65, RGL3, KAT2A, FAM229A, CNTROB, ESRP2, MSTO1, MOGS, RAB17, CHRND, TAFAZZIN, MZF1, TOP3B, NOP2, HCN3,
CDK5RAP3, MSTO2P, FAM193B, FHIP1B, CDK10, MOV10, MTMR9LP, TPCN1, SLC5A6, PPT2, HOXB5, DPAGT1, ERCC3, CNNM3, CLSTN3, SKIC2, PAN2, PSEN2, ECEL1, TRMU, EPOR, ATXN7L2, CPT1B, ANKRD23, APBB3,
MRI1, SLC3A2, TMEM94, ADAMTS13, PRDM15, PRRT1, DCAF8, FBXO41, GLB1L2, NAGLU, VARS2, PAQR6, ZFYVE27, NUP85, B9D1, FGFR4, SEC31B, ATP13A1, SEMA3B, CYP2D7, KIF18B, UNC5CL, LPCAT3, FKBP10, ZNF76,
DRC4, PARP3, SLC26A6, GALT, AC090945.1, NISCH, CRELD1, PIF1, YJEFN3, TRMT1, MATCAP1, AC024937.6, ANKRD13B, TAS2R5, ASIC3, MSH5-SAPCD1, NPRL2, MRPS25, ACAD9, IP6K2, HYAL1, CBX2, GSTT2B, ADCY6, CAD,
SCARB1, PPOX, SNORC, P3H4, DGAT1, AC093838.4, ZGLP1, MLLT6, CDK18, C1QTNF6, TYSND1, DDX39B, CENPT, SCRN2, USP21, SGSH, LRP8, RP4-800G7.2, NUP210, CDCA3, ENGASE, ATG4B, MCIDAS, QTRT1, HMGXB3,
TJAP1, SLC16A13, HOXD9, PLA2G6, COQ8A, WASH3P, MAN2C1, MAN2A2, ZMYM3, TROAP, HOXC11, GCGR, DHRS11, ADAM15, GTF2H4, RBP5, GGA1, METAP1D, PCED1A, ACBD4, PLCXD1, TNFSF9, RASSF1, WASH2P, P2RX6,
SLC43A1, MAST2, CUL7, GPIHBP1, NAA80, SUGP2, FHOD1, PRSS56, RAD54L, NR1H3, STK36, ILF3, SREBF1, DDX51, PIEZO1, ATRIP, ABCA7, AKAP17A, ICAM5, ADCY3, CLDN15, NSUN5P2, RP11-261C10.7, RP4-740C4.5, SCAP,
DHX30, NFRKB, CELSR2, SETD5, DXO, CLUH, UBE2O, ARFGAP1, WASH6P, UNC119, OBSCN, SLC25A28, LENG8, RP5-875O13.7, RECQL5, RP11-22B23.1, NBPF8, QSOX2, FBXO44, ABCB8, CFAP119, PILRB, PCOLCE2, SMIM45, MSH5,
WASH7P, DPH7, ATP2A1, ALG3, NAXD, CAMKK1, TMEM63A, GTPBP2, DCAF1, NPTX1, NPHP4, QRICH1, SIRT7, PPT2-EGFL8, MAPK11, PI4KAP2, ZNF276, ACTL8, FAM219B, RP4-583P15.15, NPDC1, WDR6, REPIN1, SRSF2, RNF207,
GTPBP3, HOXC4, DENND4B, POMGNT1, ANKRD39, AGAP14P, KIFC2, CHKB, RXRB, RSAD1, TLE6, DUSP8P1, P2RX5, FNBP4, KMT5C, ABCA2, DNHD1, HOXB6, LPCAT4, ZDHHC23, KIF22, YY2, FBXL6, LRP5L, PEX5,
SLC7A6, DAZAP1, DDX12P, TAF1C, PGP, WDR59, CRYBB3, SUPT7L, TTLL3, SYPL2, SARS2, ABCB6, AKAP1, CSAD, IL11RA, TNNI3, CDH24, SPPL2B, PICK1, PGAP2, PPIL2, IFT140, LGALS3BP, SLC2A8, CKMT1B,
MYBBP1A, SLC29A1, CTIF, TRMT2A, DECR2, TCERG1, NFE2L3P1, POLR3E, CORO6, ZBTB5, TUBGCP6, NLGN2, SLC46A1, P4HB, PKDCC, UNK, AUP1, SGSM3, SLC16A5, POLG, GOLGA2P5, IL27RA, CYP2D8P, TRIM66, RASD2

Transcription factor: ZNF692 (zinc finger protein 692)
